bZIP2 (AT2G18160)
Arabidopsis thaliana, AGRIS AtRegNet

DAP-seq targets, PMID 27203113 (2266):
4CL1, A/N-InvC, AAE1, AAE14, AAE17, AAE3, AAE5, AAE7, AAP7, ABCB15, ABCB27, ABCB3, ABCC13, ABCC4, ABCC5, ABCF1, ABCF2, ABCF5, ABCG1, ABCG11, ABCG16, ABCG25, ABCG34, ABCI10, ABCI19,
ABCI21, ABF3, ABI2, ABI3, ABIL1, ACA8, ACAT2, ACC2, ACD1-LIKE, ACR1, ACR5, ACR6, ACR7, ACR8, ACS7, ACX2, ADAP, ADF3, ADH1, ADK, ADT4, ADT5, AGF2, AGL104, AGL21,
AGL33, AGL41, AGL91, AGL95, AGO1, AGP21, AGP3, AGP4, AGP7, AGT2, AGT3, AGY1, AHL18, AHL22, AIR12, AIRP2, AK-HSDH I, AK-HSDH II, AKN2, ALB3, ALDH2C4, ALDH5F1, ALE1, ALMT1, ALS3,
AMY3, ANAC087, ANT1, ANTR2, AO1, AOX1D, AP2, APK2B, APRR2, APS1, AQI, ARA12, ARA6, ARC5, ARD4, ARF1, ARF19, ARF3, ARI6, ARL, ARO2, ARO3, ARP, ARP8, ASG1,
ASG4, ASIL2, ASP3, AT1G01240, AT1G01250, AT1G01320, AT1G01450, AT1G01471, AT1G01500, AT1G02074, AT1G02650, AT1G02670, AT1G02810, AT1G03050, AT1G03070, AT1G03270, AT1G03440, AT1G03520, AT1G03700, AT1G04000, AT1G04040, AT1G05340, AT1G05370, AT1G05805, AT1G06010,
AT1G06540, AT1G06640, AT1G07030, AT1G07400, AT1G07580, AT1G07650, AT1G07795, AT1G07820, AT1G07870, AT1G07920, AT1G08170, AT1G09460, AT1G09520, AT1G09730, AT1G09750, AT1G09980, AT1G10020, AT1G10090, AT1G10220, AT1G10310, AT1G10350, AT1G10400, AT1G11030, AT1G11230, AT1G11380,
AT1G11480, AT1G11670, AT1G11920, AT1G11970, AT1G12000, AT1G12030, AT1G12070, AT1G12080, AT1G12130, AT1G12423, AT1G12500, AT1G12570, AT1G12600, AT1G12630, AT1G12850, AT1G13370, AT1G13640, AT1G13670, AT1G13820, AT1G13930, AT1G14200, AT1G14345, AT1G14430, AT1G14490, AT1G15002,
AT1G15140, AT1G15165, AT1G15175, AT1G15330, AT1G15670, AT1G16500, AT1G16510, AT1G17430, AT1G17500, AT1G17615, AT1G18090, AT1G18170, AT1G18280, AT1G18310, AT1G18360, AT1G18610, AT1G18740, AT1G18773, AT1G19000, AT1G19210, AT1G19330, AT1G19680, AT1G19740, AT1G19840, AT1G20030,
AT1G20180, AT1G20230, AT1G20940, AT1G20967, AT1G21326, AT1G21440, AT1G21510, AT1G21670, AT1G21680, AT1G21770, AT1G21790, AT1G21830, AT1G21950, AT1G21975, AT1G22180, AT1G22330, AT1G22403, AT1G22490, AT1G22600, AT1G22767, AT1G22850, AT1G22860, AT1G22870, AT1G23040, AT1G23340,
AT1G23440, AT1G23710, AT1G23830, AT1G23980, AT1G24010, AT1G24530, AT1G24580, AT1G25300, AT1G25400, AT1G25422, AT1G25510, AT1G26665, AT1G26790, AT1G27000, AT1G27030, AT1G27100, AT1G27150, AT1G27285, AT1G27330, AT1G27420, AT1G27470, AT1G27671, AT1G27930, AT1G27990, AT1G28080,
AT1G28135, AT1G28395, AT1G28540, AT1G28680, AT1G28815, AT1G29310, AT1G29560, AT1G29640, AT1G29870, AT1G30640, AT1G30660, AT1G30700, AT1G30720, AT1G30740, AT1G30757, AT1G30820, AT1G31150, AT1G31270, AT1G31300, AT1G31310, AT1G32120, AT1G32190, AT1G32890, AT1G32910, AT1G33102,
AT1G33420, AT1G33590, AT1G33600, AT1G33610, AT1G33785, AT1G34220, AT1G34340, AT1G34420, AT1G34580, AT1G35210, AT1G35980, AT1G36210, AT1G36925, AT1G38149, AT1G42420, AT1G42430, AT1G42888, AT1G43502, AT1G43886, AT1G44000, AT1G44542, AT1G44608, AT1G47300, AT1G47370, AT1G47470,
AT1G47655, AT1G47970, AT1G47980, AT1G48100, AT1G48220, AT1G48610, AT1G49450, AT1G49870, AT1G49990, AT1G50450, AT1G50732, AT1G50910, AT1G51355, AT1G51560, AT1G52000, AT1G52220, AT1G52320, AT1G52330, AT1G52565, AT1G52590, AT1G52615, AT1G52905, AT1G52990, AT1G53025, AT1G53163,
AT1G53200, AT1G53340, AT1G53400, AT1G53560, AT1G53600, AT1G53620, AT1G54200, AT1G54310, AT1G54640, AT1G54955, AT1G55550, AT1G55690, AT1G56220, AT1G56390, AT1G56710, AT1G57860, AT1G59740, AT1G59860, AT1G59950, AT1G59970, AT1G60060, AT1G61240, AT1G61370, AT1G62181, AT1G62420,
AT1G62480, AT1G63290, AT1G63835, AT1G63860, AT1G63950, AT1G64050, AT1G64065, AT1G64470, AT1G64618, AT1G65240, AT1G66130, AT1G66190, AT1G67340, AT1G67410, AT1G67480, AT1G67700, AT1G67785, AT1G68250, AT1G68300, AT1G68350, AT1G68430, AT1G68440, AT1G68470, AT1G68500, AT1G68650,
AT1G68810, AT1G69030, AT1G69080, AT1G69570, AT1G69800, AT1G69890, AT1G69910, AT1G70209, AT1G70480, AT1G70570, AT1G70750, AT1G70780, AT1G70782, AT1G70870, AT1G70949, AT1G71350, AT1G71360, AT1G71710, AT1G71980, AT1G72030, AT1G72200, AT1G72510, AT1G72820, AT1G73020, AT1G73120,
AT1G73170, AT1G73390, AT1G73850, AT1G73860, AT1G73875, AT1G73885, AT1G73920, AT1G73970, AT1G74300, AT1G74730, AT1G74780, AT1G74840, AT1G75000, AT1G75060, AT1G75090, AT1G75163, AT1G75490, AT1G75530, AT1G75590, AT1G75600, AT1G75620, AT1G75730, AT1G75740, AT1G75770, AT1G75800,
AT1G75810, AT1G76290, AT1G76580, AT1G76600, AT1G76720, AT1G76980, AT1G77220, AT1G77280, AT1G77370, AT1G77780, AT1G77810, AT1G77855, AT1G78020, AT1G78070, AT1G78150, AT1G78230, AT1G78910, AT1G78990, AT1G78995, AT1G79150, AT1G79160, AT1G79570, AT1G79630, AT1G80440, AT1G80555,
AT1G80570, AT1G80850, AT2G01010, AT2G01023, AT2G01550, AT2G01580, AT2G01900, AT2G01913, AT2G03000, AT2G03080, AT2G03250, AT2G03470, AT2G03740, AT2G03937, AT2G03980, AT2G04190, AT2G04680, AT2G05430, AT2G05550, AT2G05970, AT2G06500, AT2G06980, AT2G07000, AT2G07440, AT2G07806,
AT2G08986, AT2G09589, AT2G10030, AT2G11880, AT2G13080, AT2G13143, AT2G13460, AT2G14080, AT2G14430, AT2G14570, AT2G15020, AT2G15260, AT2G15320, AT2G15555, AT2G15630, AT2G15695, AT2G15950, AT2G16220, AT2G16450, AT2G16760, AT2G17020, AT2G17590, AT2G17860, AT2G17880, AT2G18340,
AT2G18360, AT2G18560, AT2G18876, AT2G19210, AT2G19320, AT2G19410, AT2G19806, AT2G20080, AT2G20250, AT2G20470, AT2G20670, AT2G20724, AT2G21030, AT2G21237, AT2G21300, AT2G21550, AT2G21720, AT2G21780, AT2G21960, AT2G22080, AT2G22241, AT2G22790, AT2G22900, AT2G23790, AT2G24440,
AT2G24545, AT2G24550, AT2G24580, AT2G25430, AT2G25625, AT2G25720, AT2G25770, AT2G26520, AT2G27060, AT2G27090, AT2G27180, AT2G27229, AT2G27310, AT2G27340, AT2G27940, AT2G28080, AT2G28200, AT2G28730, AT2G28780, AT2G28790, AT2G28920, AT2G28940, AT2G28980, AT2G29070, AT2G29500,
AT2G29660, AT2G29810, AT2G30000, AT2G30100, AT2G30230, AT2G31130, AT2G31271, AT2G32020, AT2G32320, AT2G32360, AT2G33160, AT2G33250, AT2G34450, AT2G34620, AT2G34740, AT2G35880, AT2G36030, AT2G36200, AT2G36220, AT2G36430, AT2G36470, AT2G36571, AT2G36630, AT2G36680, AT2G37290,
AT2G37470, AT2G37478, AT2G37480, AT2G37660, AT2G37690, AT2G37730, AT2G37870, AT2G38000, AT2G38740, AT2G38905, AT2G39170, AT2G39710, AT2G39865, AT2G39950, AT2G39980, AT2G40008, AT2G40095, AT2G40120, AT2G40350, AT2G40400, AT2G40600, AT2G41160, AT2G41190, AT2G41710, AT2G41810,
AT2G42140, AT2G42220, AT2G42290, AT2G42350, AT2G42750, AT2G42760, AT2G43120, AT2G43240, AT2G43340, AT2G43480, AT2G43590, AT2G43700, AT2G43795, AT2G44060, AT2G44130, AT2G44430, AT2G44500, AT2G44660, AT2G44780, AT2G44940, AT2G45630, AT2G45720, AT2G45750, AT2G45820, AT2G45840,
AT2G45910, AT2G46290, AT2G46300, AT2G46308, AT2G46420, AT2G46520, AT2G46630, AT2G46640, AT2G46850, AT2G47440, AT2G47660, AT2G47710, AT2G47740, AT2G47780, AT2G48030, AT2G48160, AT3G01060, AT3G01350, AT3G01380, AT3G01520, AT3G01570, AT3G01820, AT3G01850, AT3G01870, AT3G02010,
AT3G02390, AT3G02960, AT3G03080, AT3G03626, AT3G03680, AT3G03790, AT3G04140, AT3G05260, AT3G05415, AT3G05425, AT3G05460, AT3G05600, AT3G05980, AT3G06470, AT3G06570, AT3G06590, AT3G06750, AT3G06840, AT3G06868, AT3G07150, AT3G07250, AT3G07340, AT3G07350, AT3G07510, AT3G07730,
AT3G07940, AT3G08650, AT3G08885, AT3G09540, AT3G09550, AT3G09670, AT3G09690, AT3G09850, AT3G09930, AT3G10020, AT3G10350, AT3G11415, AT3G11420, AT3G11560, AT3G11580, AT3G11680, AT3G11800, AT3G12210, AT3G13040, AT3G13270, AT3G13310, AT3G13510, AT3G13670, AT3G13700, AT3G13980,
AT3G14067, AT3G14160, AT3G14205, AT3G14595, AT3G14700, AT3G14840, AT3G14870, AT3G15251, AT3G15357, AT3G15450, AT3G15548, AT3G15935, AT3G16175, AT3G16180, AT3G16330, AT3G16415, AT3G16850, AT3G16851, AT3G17130, AT3G17500, AT3G17520, AT3G17950, AT3G18060, AT3G18170, AT3G18350,
AT3G18362, AT3G18430, AT3G18950, AT3G19000, AT3G19035, AT3G19430, AT3G19920, AT3G20015, AT3G20170, AT3G20340, AT3G20680, AT3G20820, AT3G20898, AT3G21600, AT3G21781, AT3G22090, AT3G22270, AT3G22410, AT3G22910, AT3G22968, AT3G22970, AT3G23080, AT3G23690, AT3G23700, AT3G24180,
AT3G24190, AT3G24240, AT3G24640, AT3G24780, AT3G24840, AT3G25160, AT3G25240, AT3G26770, AT3G26935, AT3G27025, AT3G27330, AT3G27360, AT3G27680, AT3G27870, AT3G27910, AT3G28430, AT3G28590, AT3G28690, AT3G29033, AT3G29075, AT3G29330, AT3G29720, AT3G29792, AT3G30460, AT3G30580,
AT3G31370, AT3G31910, AT3G33055, AT3G33058, AT3G33555, AT3G41979, AT3G42380, AT3G42434, AT3G42542, AT3G42712, AT3G42792, AT3G42794, AT3G42796, AT3G43320, AT3G43540, AT3G44080, AT3G44380, AT3G44757, AT3G44770, AT3G44950, AT3G45180, AT3G45450, AT3G46450, AT3G46490, AT3G47160,
AT3G47280, AT3G47341, AT3G47610, AT3G48390, AT3G48950, AT3G49070, AT3G49140, AT3G49310, AT3G49790, AT3G49950, AT3G50290, AT3G50340, AT3G50625, AT3G50665, AT3G50690, AT3G50850, AT3G50910, AT3G51000, AT3G51200, AT3G51250, AT3G51360, AT3G51440, AT3G51470, AT3G51890, AT3G52060,
AT3G52230, AT3G52480, AT3G52800, AT3G53040, AT3G53400, AT3G53402, AT3G53550, AT3G53650, AT3G53830, AT3G53850, AT3G53950, AT3G54000, AT3G54130, AT3G54390, AT3G54500, AT3G54730, AT3G54760, AT3G54790, AT3G55240, AT3G55390, AT3G55573, AT3G56030, AT3G56050, AT3G56140, AT3G56275,
AT3G56330, AT3G56360, AT3G56370, AT3G56580, AT3G56600, AT3G56810, AT3G57540, AT3G57830, AT3G57890, AT3G57970, AT3G57990, AT3G58060, AT3G58140, AT3G58450, AT3G58960, AT3G58980, AT3G59052, AT3G59200, AT3G59300, AT3G59480, AT3G59580, AT3G60200, AT3G61010, AT3G61160, AT3G61260,
AT3G61290, AT3G61490, AT3G61670, AT3G61826, AT3G61930, AT3G62010, AT3G62060, AT3G62110, AT3G62260, AT3G62820, AT3G63020, AT3G63233, AT4G00030, AT4G00305, AT4G00695, AT4G00752, AT4G00780, AT4G00840, AT4G01245, AT4G01505, AT4G01671, AT4G01730, AT4G01865, AT4G01870, AT4G01883,
AT4G02005, AT4G02110, AT4G02320, AT4G02660, AT4G02690, AT4G02860, AT4G02940, AT4G03010, AT4G03300, AT4G03340, AT4G03437, AT4G03800, AT4G05071, AT4G06522, AT4G06534, AT4G06636, AT4G06648, AT4G06700, AT4G07460, AT4G07931, AT4G08022, AT4G08190, AT4G08330, AT4G08340, AT4G09060,
AT4G09432, AT4G09745, AT4G09830, AT4G09920, AT4G10160, AT4G10320, AT4G10500, AT4G10507, AT4G10730, AT4G10970, AT4G12290, AT4G12360, AT4G12370, AT4G12432, AT4G13010, AT4G13530, AT4G13580, AT4G14500, AT4G14620, AT4G14622, AT4G14720, AT4G14900, AT4G15080, AT4G15120, AT4G15390,
AT4G15470, AT4G15620, AT4G16155, AT4G16330, AT4G16380, AT4G16540, AT4G16630, AT4G16640, AT4G16660, AT4G16770, AT4G17800, AT4G17975, AT4G18000, AT4G18580, AT4G18920, AT4G19140, AT4G19550, AT4G20040, AT4G20700, AT4G20760, AT4G20830, AT4G20840, AT4G21260, AT4G21903, AT4G21926,
AT4G22040, AT4G22820, AT4G24100, AT4G24110, AT4G24790, AT4G24920, AT4G25620, AT4G26120, AT4G26450, AT4G26542, AT4G26630, AT4G26810, AT4G27640, AT4G27840, AT4G29400, AT4G29610, AT4G29780, AT4G29905, AT4G29980, AT4G30490, AT4G30830, AT4G31115, AT4G31310, AT4G31330, AT4G31510,
AT4G31960, AT4G32020, AT4G32030, AT4G32105, AT4G32285, AT4G32330, AT4G32480, AT4G32670, AT4G32760, AT4G32860, AT4G33040, AT4G33080, AT4G33170, AT4G33380, AT4G33550, AT4G33820, AT4G33980, AT4G34035, AT4G34290, AT4G34480, AT4G34630, AT4G35070, AT4G35170, AT4G35720, AT4G35850,
AT4G36515, AT4G36600, AT4G36610, AT4G36820, AT4G36860, AT4G36988, AT4G37095, AT4G37220, AT4G37240, AT4G37480, AT4G37620, AT4G37895, AT4G38060, AT4G38401, AT4G38700, AT4G38810, AT4G38900, AT4G38950, AT4G39050, AT4G39140, AT4G39420, AT4G39700, AT4G39720, AT4G39780, AT4G39986,
AT4G40011, AT5G01075, AT5G01200, AT5G01210, AT5G01250, AT5G01260, AT5G01380, AT5G01480, AT5G01740, AT5G02090, AT5G02220, AT5G02430, AT5G02550, AT5G02570, AT5G02580, AT5G02811, AT5G02950, AT5G02970, AT5G03220, AT5G03250, AT5G03285, AT5G03320, AT5G03490, AT5G03660, AT5G04000,
AT5G04090, AT5G04310, AT5G04960, AT5G05140, AT5G05200, AT5G05220, AT5G05250, AT5G05280, AT5G05282, AT5G05330, AT5G05570, AT5G06220, AT5G06540, AT5G06865, AT5G07090, AT5G07640, AT5G07970, AT5G08139, AT5G08230, AT5G10070, AT5G10190, AT5G10340, AT5G10740, AT5G10980, AT5G10990,
AT5G11070, AT5G11090, AT5G11242, AT5G11460, AT5G11500, AT5G11700, AT5G11930, AT5G12150, AT5G12270, AT5G12940, AT5G13090, AT5G13260, AT5G14105, AT5G14370, AT5G14500, AT5G14730, AT5G15000, AT5G15120, AT5G15190, AT5G15500, AT5G15510, AT5G15910, AT5G15950, AT5G16110, AT5G16120,
AT5G16340, AT5G16410, AT5G16460, AT5G16990, AT5G17165, AT5G17233, AT5G17350, AT5G17750, AT5G17980, AT5G18320, AT5G18340, AT5G18350, AT5G18407, AT5G18450, AT5G18460, AT5G18470, AT5G18600, AT5G18610, AT5G18850, AT5G18920, AT5G19270, AT5G19390, AT5G19970, AT5G20190, AT5G21130,
AT5G21940, AT5G22090, AT5G22160, AT5G22180, AT5G22450, AT5G22788, AT5G22920, AT5G23110, AT5G23170, AT5G23280, AT5G23470, AT5G23890, AT5G23930, AT5G24155, AT5G24220, AT5G24580, AT5G24810, AT5G24940, AT5G24970, AT5G25280, AT5G25550, AT5G27280, AT5G27460, AT5G27690, AT5G27760,
AT5G27800, AT5G27870, AT5G27902, AT5G27920, AT5G27944, AT5G27980, AT5G28056, AT5G28143, AT5G28200, AT5G28253, AT5G28280, AT5G28300, AT5G28470, AT5G28600, AT5G31770, AT5G31804, AT5G32471, AT5G35540, AT5G37040, AT5G37250, AT5G37351, AT5G37490, AT5G37550, AT5G37710, AT5G37910,
AT5G38790, AT5G39030, AT5G39240, AT5G39350, AT5G39520, AT5G39530, AT5G40290, AT5G40470, AT5G40490, AT5G40670, AT5G40690, AT5G40800, AT5G41060, AT5G41400, AT5G41460, AT5G41614, AT5G41900, AT5G42050, AT5G42570, AT5G42610, AT5G42677, AT5G43000, AT5G43100, AT5G43150, AT5G43540,
AT5G43770, AT5G44060, AT5G44260, AT5G45210, AT5G45350, AT5G45540, AT5G45580, AT5G45660, AT5G45690, AT5G45745, AT5G45790, AT5G45840, AT5G46390, AT5G46871, AT5G46890, AT5G47180, AT5G47225, AT5G47380, AT5G47400, AT5G47540, AT5G47550, AT5G47590, AT5G47660, AT5G47800, AT5G48430,
AT5G48610, AT5G49130, AT5G49370, AT5G49700, AT5G49950, AT5G50140, AT5G50150, AT5G50220, AT5G50460, AT5G51010, AT5G51110, AT5G51270, AT5G51390, AT5G51560, AT5G51830, AT5G52410, AT5G52420, AT5G52430, AT5G52760, AT5G52960, AT5G52980, AT5G53010, AT5G53050, AT5G53270, AT5G53330,
AT5G53490, AT5G53500, AT5G53588, AT5G53590, AT5G53910, AT5G54300, AT5G54530, AT5G54540, AT5G54760, AT5G55040, AT5G55045, AT5G55220, AT5G55560, AT5G55660, AT5G55950, AT5G55970, AT5G56100, AT5G56120, AT5G56530, AT5G56880, AT5G57010, AT5G57100, AT5G57181, AT5G57345, AT5G57391,
AT5G57655, AT5G57700, AT5G58090, AT5G58160, AT5G58400, AT5G58800, AT5G58900, AT5G59080, AT5G59680, AT5G59740, AT5G59990, AT5G60190, AT5G60630, AT5G60680, AT5G61100, AT5G61190, AT5G61990, AT5G61997, AT5G62420, AT5G62710, AT5G62770, AT5G63168, AT5G63190, AT5G63380, AT5G63520,
AT5G64490, AT5G64735, AT5G64780, AT5G64910, AT5G64970, AT5G64980, AT5G65100, AT5G65130, AT5G65166, AT5G65205, AT5G65250, AT5G65320, AT5G65440, AT5G65590, AT5G65900, AT5G66050, AT5G66330, AT5G66480, AT5G66580, AT5G66650, AT5G66740, AT5G66810, AT5G66940, AT5G67140, AT5G67290,
AT5G67410, ATAF1, ATATH8, ATB' BETA, AtCaN2, ATCTH, ATG8E, ATG8G, ATH13, ATL6, ATL8, ATL9, ATLIG4, ATLP-1, ATMIN7, ATPP2-B3, ATS3, AtS40-3, ATSDI1, ATSPO11-1, ATTPPA, AUG6, BAG2, BAG3, BAG7,
BAK1, BAM1, BAM2, BAM4, BAS1, BASL, BBD1, BBX14, BBX15, BBX27, BBX28, BBX29, BCE2, BEN1, BGLU43, BGLU44, bHLH071, BHLH32, BIM1, BIP3, BKI1, BLH2, BLOS2, BNQ2, BOA,
BOR5, BPEp, BRCA2(IV), BRCA2B, BRG3, BRI1, BRU6, BRX-LIKE3, BRXL4, BSK3, BT2, BTS, BUD2, BUG22, BXL2, bZIP, BZO2H3, c-NAD-MDH1, CAB2, CAC1, CAF1a, CALS1, CALS5, CAM2, CAM3,
CAP1, CaS, CAT2, CAX7, CBF1, CBF2, CBF4, CBSX4, CCB3, CCD7, CCoAOMT1, CCR1, CCR2, CDF1, CDF2, CDF3, CDT1B, CEJ1, CESA1, CGLD27, CH1, CHAT, CID6, CIPK1, CIPK12,
CIPK16, CIPK19, CIPK20, CIPK22, ckl4, CKX2, CKX3, CKX4, CLS, CML11, CMPG1, CNGC3, CNGC7, CNI1, CNX1, COL5, COL9, COPT2, COR27, COR314-TM2, COR413-PM1, COR413IM1, CP1, CP12-1, CPA,
CPC, CPI1, CPK30, CPL3, Cpn60beta3, cPT6, CPZ, CRA1, CRF1, CRF2, CRF3, CRF4, CRF6, CRK, CRK12, CRL, CRR3, CRSH, CRT1a, CRU2, CRU3, CRY3, CS26, CSI1, CSN5B,
CSP3, CTR1, CW9, CYCB2;3, CYCD3;1, CYCD3;3, CYCP2;1, CYCP4;1, CYP710A1, CYP71A15, CYP71B34, CYP71B7, CYP77B1, CYP78A7, CYP78A8, CYP78A9, CYP81D4, CYP81F3, CYP86A1, CYP86A2, CYP86A4, CYP86A7, CYP86A8, CYP94B1, CYP94B3,
CYP94C1, CYP97B3, CYSA, CYTC-2, DAA1, DAD1, DAL1, DAW1, DCAF1, ddf2, DDL, DEAR2, DELTA-VPE, DER1, DGAT3, DGD1, DGK1, DHAR3, DHDPS1, DHDPS2, DIC2, DIC3, DIN10, DIN4, DIS2,
DJ1C, DMC1, DOF1, DOF2.4, DOF4.7, DOG1, DPA4, DPE2, DREB2C, DTA2, DUF6, E1 ALPHA, E13L3, EC1.5, ECA4, ECP63, EDA6, EDA8, EDL3, EDR2, eIF4E3, ELF3, ELF7, ELF9, EMB269,
emb2734, EMB2766, EMB975, ENDO5, ENODL11, ENT4, EP3, EPC1, EPR1, ERD10, ERD2, ERF-1, ERF12, ERF15, ERF2, ERF5, ERF53, ERF6, ERF8, ETC1, ETFQO, ETP1, EX1, EXGT-A3, EXL2,
EXL3, EXL4, EXO70H3, EXP3, EXPA14, EXPA2, EXPA4, EXPB3, F8H, FAP1, FBA1, FBP, FBS1, FD1, FEI2, FH6, FIM1, FKF1, FLA2, FLC, FMA, FMO, FMO GS-OX4, FP3, FRA8,
FRO2, FSD1, FTSH8, FUS5, FUS9, FUT4, FZL, GA2OX4, GAE1, GALS2, GAMMA CAL1, GAMMA CAL2, GAPCP-1, GAPCP-2, GATA13, GATA2, GATA7, GATA9, GATL3, GB1, GBF2, GBF3, GBSS1, GDPD2, GDU3,
GGP1, GGPS4, GH3.1, GH3.3, GH9A1, GH9A3, GH9B16, GI, GLIP2, GLIP4, GLK2, GLX1, GLYI4, GLYI7, GolS10, GolS2, GolS3, GPAT6, GPT, GPX5, GPX6, GPX8, GR-RBP1, GRF8, GRP2,
GRP2B, GRXS13, GSL1, GSTF12, GSTL3, GSTU19, GSTU9, GT2, GTE2, GTE7, GTE8, GTL1, GUT1, GXM2, H2AXA, HA11, HA2, HA3, HAB1, HAC4, HAI1, HAM2, HAM3, HAT14, HB17,
HB22, HB25, HB40, HB53, HCF109, HCF244, HDG12, HDG2, HDG8, HEME2, HGO, HHP3, HIR2, HIRA, HIS1-3, HIT3, HK5, HLS1, HMGA, HMGB3, HMGS, HON4, HON5, HPR, HR2,
HRD, HSA32, HSF4, HSFA3, HSFA7A, HSFB2A, HSL1, HSP1, Hsp70-2, HTA12, HTB11, HTB9, HVA22K, HXK2, HY2, IAA18, IAA7, IBH1, IBM1, IBR5, IDL2, IDL3, IKU1, ILP1, ILR2,
IPT5, iqd15, IQD18, IQD22, iqd32, ISU1, IWS1, JAC1, JMJ18, KAT2, KCO5, KCR2, KCS1, KCS2, KEA5, KICP-02, KIN10, KIN2, KINESIN-12B, KLCR2, KNU, KRP2, LAC1, LAC8, LAS,
LBD37, LCR16, LCV2, LGO, LHB1B1, LHCA1, LHCA3, LHCA4, Lhca5, Lhca6, LHCB2.2, LHCB2.3, LHCB4.3, LOB, LOG1, LOH2, LON2, LOX5, LPPepsilon1, LPR1, LRL1, LRP1, LSF1, LSH1, LSH3,
LTO1, LUP1, LYK4, MAD1, MAF3, MAN7, MAPKKK13, MAPKKK14, MAPKKK15, MAPKKK18, MAPKKK5, MAX2, MBD7, MC4, MCCA, MEE31, MEE62, MGH3, MGT7, MIOX2, MIPS1, MIR165a, MIR172b, MIR406, MIR842,
MIR852, MIZ1, MKK10, MMP, MO1, MPK15, MPK20, MPK5, MRH1, MRH6, MRL1, MSH4, MSL2, MSL5, MSRB1, MTP11, MUG4, MUR1, MYB102, MYB105, MYB108, MYB11, MYB112, MYB117, MYB2,
MYB46, MYB61, MYB77, MYB99, MYBC1, MYBR1, NAC007, NAC032, NAC046, NAC057, NAC066, NAC076, NAC089, NAC096, NAC2, NAC3, NAD-ME2, NADK2, NAM, NAP, NAPRT2, NBS1, NCED3, NCED6, NCRK,
NEK1, NEK6, NET1D, NF-YA1, NF-YB5, NF-YC9, NFD6, NGA2, NGA3, NHD1, NHX3, NIA1, NIH, NIMIN-2, NIT1, NMD3, NOL, NPC1, NPR1, NPY3, NQR, NRAMP4, NRPE7, NRT2.2, NRT2.3,
NRT2.6, NRT2:1, NST1, NTL8, NUDT18, NUDT8, NUDX25, NYC1, NYE1, OBE1, OBP1, OBP3, OBP4, OCT5, OCT6, OFP10, OFP12, OFP16, OFP6, ORP1C, ORP1D, ORP4C, OTLD1, OTP81, OXS2,
p24beta2, P58IPK, PAA2, PABN1, PAL2, PAO3, PAO5, PAP14, PAP16, PCK2, PCR1, PD1, PDIL1-3, PDIL2-2, PDLP4, PDS1, PEL1, PEN2, PERK14, PETE1, PEX12, PG2, PGP1, PGR5-LIKE A, PGSIP5,
Phox2, PHS2, PHT1;9, PI4K GAMMA 7, PIF4, PIMT2, PIN4, PIP2A, PIP5K3, PIP5K6, PIRL8, PKP-BETA1, PLA-I{beta]2, PLL3, PLP9, PLPB, PMDH2, PME3, PMEPCRF, PMT5, PP2-A13, PP2-A15, PP2-B15, PPD1, PPI2,
pPLAIIIbeta, PRA1.A3, PREP1, PRN, PROPEP1, PRP40A, PRP40B, PRR3, PRR5, PRR9, PRS2, PS2, PSAE-1, PSAH-1, PSAH2, PSAL, PSAN, PSB27, PSB28, PSB29, PSBP-1, PSBP-2, PSBQA, PSBR, PSBTN,
PSBX, PSI-P, PSY1, PTAC12, PTAC16, PTF1, PTL, PUB29, PUB9, PUM20, PUM21, PUP4, PYE, PYL4, PYL6, RAB1A, RAB1C, RAB28, RABA2c, RABA4a, RABG3E, RAD23C, RAP2.2, RAV1, RBCS1A,
RCAR1, RD19, RD20, RD21A, RD28, RDM1, REN1, REV1, RFC3, RGF6, RGL1, RHA1B, RHL41, RIBA2, RIC1, RKL1, RKP, RLK, RLP1, RLP16, RLP38, RLP56, RMA2, ROPGEF6, RPA70C,
RPL27, RPN10, RSH3, RTFL16, RTFL17, RUG2, RUS4, RVE1, RVE2, SAC8, SAG20, SAG29, SAH7, SAR1B, SBE2.1, SBPASE, SCE1, SCL8, scpl20, SCPL49, SDG11, SDG14, SDG21, SDH2-3, SDH5,
SDR2, SEC22, SEC61 BETA, SEP4, SEX4, SFH12, SGR9, SHL1, SHOT1, SIG4, SIM, SIP1, SIP2, SIP2;1, SIP4, SIRANBP, SK20, SK21, SK32, SKIP16, SKOR, SKP2A, SMO1-2, SMT2, SNRK2.3,
SOB3, SOL1, SOM, SPHK1, SPHK2, SPI, SPL, SPL5, SPL8, SQE6, SRF2, SRF3, SRG3, SRS4, SS1, STE1, STR18, STV1, STY1, STY17, STY8, SUC1, SUC5, SUE4, SUFE2,
SULTR1;1, SULTR1;2, SUS1, SUT2, SWEET8, SWI1, SWP, SYN2, SYTD, TAF12, TAF14, TAF6B, TAPX, TAS3b, TAT7, TBL27, TBL36, TBL42, TBP1, TCP11, TCP4, TET15, TET2, TET3, TGA9,
THA1, THIC, TIC, Tic62, TIL, TIM10, TIM17-1, TIM9, TIN1, TKL, TLP-3, TMAC2, TOC1, TOC132, TOE2, TPC1, TPP, TPPB, TPPD, TPPF, TPPH, TPS11, TRFL3, TRFL6, TRM33,
TRM34, TRM5, TROL, TRP1, TRX-M4, TSD2, TSPO, TTL, TTL3, TZP, UBC16, UBC3, UCP5, UGE1, UGP1, UGT71C2, UGT75B1, UGT84A1, UKL3, UMAMIT11, UMAMIT17, UMAMIT19, UMAMIT20, UMAMIT28, UMAMIT29,
UMAMIT9, UNE11, UNE5, UPL4, UTR6, UVR3, UXS3, VAB1, VHP2;2, VIK, VND7, VPS41, VRN5, VTI1B, WAG1, WAG2, WAT1, WAVH1, WEB1, WES1, WLIM1, WNK6, WOX4, WOX5, WRI4,
WRKY17, WRKY23, WRKY27, WRKY35, WRKY51, WRKY60, WRKY65, WRKY69, XIK, XPO1B, XRCC4, XT1, XTH15, XTH28, XTH33, XTH6, XTH7, XTH9, XXT3, XXT5, YCF37, YDA, YLMG2, YSL6, YUC3,
YUC5, YUC8, YUC9, ZAT6, ZF3, ZFHD1, ZFP4, ZFP6, ZFWD1, ZIFL2, ZIP10, ZIP2, ZIP4, ZIP5, ZKT, ZW9
